Organism: Homo sapiens
Source: Enrichr library PFOCR Pathways 2023
Set type: genes read from a pathway figure of a published paper
Resource: https://pfocr.wikipathways.org/

Genes (9):
ACOX1 BAK1 CD2 CP DDT GRAP2 NFE2L2 PTP4A3 SATB1

Gene list: PMC4526643 F2
Study: PMC4526643
